# Grade IV vesicoureteral reflux

Organism: Homo sapiens
Source: Human Phenotype Ontology gene annotations

Vesicoureteral reflux with more-extensive dilation with blunting of the calyces and tortuosity of the ureter.

Genes with this phenotype in their diseases (1):
- SOX17 (SRY-box transcription factor 17): vesicoureteral reflux 3 (OMIM:613674, 1/4)

Identifier: HP:0033741
Synonyms: Grade IV VUR; VUR IV
Parent terms: is a High-grade vesicoureteral reflux
